Organism: Mus musculus
Source: Enrichr library MGI Mammalian Phenotype 2017
Set type: genes associated with a phenotype

Genes (28):
Sh3pxd2b Tgif1 Chrd Fgfr1 Scube3 Pax8 Sall4 Hspg2 Chd7 Fbxo11 Hoxa2 Tnfrsf11b Foxi3 Tshz1 Rpl38 Dlx5 Nkx3-2 Eya4 Prkra Eya1 Nog Muc5b Tbx1 Six1 Edn1
E2f4 Hoxa1 Naglu

Gene set: MP:0000049 abnormal middle ear morphology
